Gene list: ErbB1 downstream signaling
Species: Homo sapiens
Database: Harmonizome dataset PID Pathways
Link: http://public.ndexbio.org/#/network/30d60550-6192-11e5-8ac5-06603eb7f303
Set type: pathway
Association: protein-pathway associations from curated pathways
Measurement: association by literature curation

Genes (102):
PIK3CB, KSR1, CDC42, ATF1, MAP2K1, USP6NL, BAIAP2, EPS8, DUSP6, CYFIP2, MAPK8, ARF4, MYL11, WASF2, MAPK9, EGFR, MAP2K4, JUN, RPS6KA3, BRK1, MLST8, SOS1, CAPN2, ACTR3, RPS6,
RALA, HRAS, RPS6KA5, YWHAB, PPP2R2A, PPP2R1A, ACTR2, PEBP1, PRKCA, EGR1, MAP3K1, DUSP1, SH2D2A, RIN1, PIK3R3, PLD1, ARPC1B, PIK3CA, DIAPH3, PIK3CD, NRAS, AKT1, PIK3R1, FOS, MTOR,
RAB5A, YWHAQ, YWHAE, MAPK3, YWHAZ, MAPK1, ARPC3, GAB1, ARPC2, RAC1, MAPK7, NCKAP1, RALGDS, PPP2CA, YWHAH, ATF2, SRF, YWHAG, SMAD1, RAF1, ABI1, ZFP36, ELK1, WASL, BRAF,
MAP2K2, RPS6KA4, CREB1, CHN2, EGF, IQGAP1, MAP3K2, BAD, ARPC5, SLC9A1, STAT3, SRC, PIK3R2, MEF2C, MAPKAP1, PRKCD, GRB2, RICTOR, PPP5C, VAV2, STAT1, SFN, PRKCZ, MAP2K5, F2RL2,
PLD2, PDPK1
